molybdopterin molybdotransferase activity
Pseudomonas aeruginosa PAO1, Gene Ontology annotations

Catalysis of the reaction adenylyl-molybdopterin + molybdate = molybdenum cofactor + AMP.

Identifier: GO:0061599
Parent terms: is a transferase activity
Aspect: molecular function
Evidence codes: IBA biological aspect of ancestor; IEA electronic annotation

Genes annotated directly (2):
- moeA1 (molybdenum cofactor biosynthesis protein A): enables, IEA; IBA
- moeA2 (molybdenum cofactor biosynthesis protein A): enables, IEA; IBA
